Organism: Homo sapiens
Source: Harmonizome dataset DisGeNET Gene-Disease Associations
Set type: disease
Association: gene-disease associations curated from genetic association studies
Measurement: genetic association by data aggregation from genome-wide association and other genetic association studies

Genes (13):
DCTN4 GTF2H1 HLA-DRB1 HMGCR KHDRBS1 MAP1LC3B MORC3 NUP62 PCSK9 RBM45 SMUG1 SQSTM1 WDR11

Gene set: Autoimmune Myopathy
Link: https://www.disgenet.org/browser/0/1/0/C3267047
